Organism: Homo sapiens
Source: Enrichr library Rare Diseases AutoRIF Gene Lists
Set type: genes associated with a disease
Resource: https://amp.pharm.mssm.edu/geneshot/

Genes (124):
- AGTR2 (angiotensin II receptor type 2)
- AGA (aspartylglucosaminidase)
- DAO (D-amino acid oxidase)
- ECD (ecdysoneless cell cycle regulator)
- CFD (complement factor D)
- IDE (insulin degrading enzyme)
- NF1 (neurofibromin 1)
- IK (IK cytokine)
- EGFR (epidermal growth factor receptor)
- MOS (MOS proto-oncogene, serine/threonine kinase)
- HEY2 (hes related family bHLH transcription factor with YRPW motif 2)
- FOS (Fos proto-oncogene, AP-1 transcription factor subunit)
- TGFB1 (transforming growth factor beta 1)
- C2 (complement C2)
- TNF (tumor necrosis factor)
- GAN (gigaxonin)
- TBX5 (T-box transcription factor 5)
- ACE2 (angiotensin converting enzyme 2)
- HP (haptoglobin)
- MARS1 (methionyl-tRNA synthetase 1)
- CD34 (CD34 molecule)
- SMAD4 (SMAD family member 4)
- F2 (coagulation factor II, thrombin)
- PIP (prolactin induced protein)
- MAG (myelin associated glycoprotein)
- C5 (complement C5)
- ATM (ATM serine/threonine kinase)
- NKX2-5 (NK2 homeobox 5)
- CAST (calpastatin)
- JAG1 (jagged canonical Notch ligand 1)
- BCR (BCR activator of RhoGEF and GTPase)
- KY (kyphoscoliosis peptidase)
- SELL (selectin L)
- PAH (phenylalanine hydroxylase)
- RAN (RAN, member RAS oncogene family)
- SRC (SRC proto-oncogene, non-receptor tyrosine kinase)
- TTPA (alpha tocopherol transfer protein)
- AVP (arginine vasopressin)
- RNF213 (ring finger protein 213)
- PVR (PVR cell adhesion molecule)
- DBP (D-box binding PAR bZIP transcription factor)
- AGTR1 (angiotensin II receptor type 1)
- PCNA (proliferating cell nuclear antigen)
- PSD (pleckstrin and Sec7 domain containing)
- AMN (amnion associated transmembrane protein)
- TBXA2R (thromboxane A2 receptor)
- VIP (vasoactive intestinal peptide)
- NODAL (nodal growth differentiation factor)
- ADRB1 (adrenoceptor beta 1)
- FGF2 (fibroblast growth factor 2)
- KIT (KIT proto-oncogene, receptor tyrosine kinase)
- BAX (BCL2 associated X, apoptosis regulator)
- CA2 (carbonic anhydrase 2)
- MTOR (mechanistic target of rapamycin kinase)
- NOS3 (nitric oxide synthase 3)
- LPA (lipoprotein(a))
- MYH11 (myosin heavy chain 11)
- PTER (phosphotriesterase related)
- LHB (luteinizing hormone subunit beta)
- MOK (MOK protein kinase)
- GATA5 (GATA binding protein 5)
- MAL (mal, T cell differentiation protein (MAL blood group))
- ADAR (adenosine deaminase RNA specific)
- HAND1 (heart and neural crest derivatives expressed 1)
- BOLL (boule RNA binding protein)
- ADRB2 (adrenoceptor beta 2)
- TG (thyroglobulin)
- ARSA (arylsulfatase A)
- GATA4 (GATA binding protein 4)
- ACTA2 (actin alpha 2, smooth muscle)
- GCA (grancalcin)
- MTHFR (methylenetetrahydrofolate reductase)
- ACE (angiotensin I converting enzyme)
- RHO (rhodopsin)
- APCS (amyloid P component, serum)
- PTGS2 (prostaglandin-endoperoxide synthase 2)
- MSN (moesin)
- MYC (MYC proto-oncogene, bHLH transcription factor)
- AGT (angiotensinogen)
- SLC12A2 (solute carrier family 12 member 2)
- BAD (BCL2 associated agonist of cell death)
- HAND2 (heart and neural crest derivatives expressed 2)
- SMAD3 (SMAD family member 3)
- GLS (glutaminase)
- MIP (major intrinsic protein of lens fiber)
- CHRNA7 (cholinergic receptor nicotinic alpha 7 subunit)
- PTPN11 (protein tyrosine phosphatase non-receptor type 11)
- TGFB3 (transforming growth factor beta 3)
- ADO (2-aminoethanethiol dioxygenase)
- SRI (sorcin)
- DAP (death associated protein)
- CASP3 (caspase 3)
- GAL (galanin and GMAP prepropeptide)
- REN (renin)
- TEF (TEF transcription factor, PAR bZIP family member)
- CCL2 (C-C motif chemokine ligand 2)
- TF (transferrin)
- COIL (coilin)
- SMAD2 (SMAD family member 2)
- ARC (activity regulated cytoskeleton associated protein)
- FAU (FAU ubiquitin like and ribosomal protein S30 fusion)
- PALM (paralemmin)
- FRY (FRY microtubule binding protein)
- EDN1 (endothelin 1)
- GNB3 (G protein subunit beta 3)
- ACD (ACD shelterin complex subunit and telomerase recruitment factor)
- TEK (TEK receptor tyrosine kinase)
- NTS (neurotensin)
- NPY (neuropeptide Y)
- AIDA (axin interactor, dorsalization associated)
- CCS (copper chaperone for superoxide dismutase)
- NOTCH1 (notch receptor 1)
- JUNB (JunB proto-oncogene, AP-1 transcription factor subunit)
- MARCO (macrophage receptor with collagenous structure)
- PDF (peptide deformylase, mitochondrial)
- PTS (6-pyruvoyltetrahydropterin synthase)
- POLE (DNA polymerase epsilon, catalytic subunit)
- CAD (carbamoyl-phosphate synthetase 2, aspartate transcarbamylase, and dihydroorotase)
- ANG (angiogenin)
- ICAM1 (intercellular adhesion molecule 1)
- STS (steroid sulfatase)
- LAT (linker for activation of T cells)
- CTRL (chymotrypsin like)
- SRF (serum response factor)

Gene list: Aortic coarctation
